# hsa-miR-3667-5p

Organism: Homo sapiens
Source: DIANA-TarBase v9

Targets supported by HITS-CLIP (8):
ATP5F1B, CASK, FBXO7, HERPUD1, PKM, RPL23, SAAL1, TPX2
